KYSE-70
Homo sapiens, Harmonizome dataset GDSC Cell Line Gene Expression Profiles

disease: carcinoma, squamous cell (Cell Line Ontology, CLO_0007137)

Set type: cell line
Association: gene-cell line associations by differential expression of gene across cell lines
Measurement: gene expression by microarray

High expression (170):
YES1, NFRKB, WAC, ENOSF1, ACTL6A, FBXW4, ACAP2, NDUFB5, TOMM34, ALDH3A2, PARL, VPS26A, MTPAP, API5, TSR2, TRA2B, DCUN1D1, SNAPC5, DVL3, YME1L1, NTRK2, FTSJ1, SUPV3L1, ABCF3, EIF4G1,
GTF2H1, VPS8, GCLC, ARIH1, CCDC59, JOSD1, PSMD9, REEP4, COX15, ICAM5, BAGE, ICAM4, PORCN, PPP2CA, HOMER2, ATP11B, ARTN, PITPNA, GCM1, TYMS, UBXN7, ALDH3A1, NEDD4, DCAF10, DST,
PAIP1, COL17A1, TTC4, RANBP6, CDC25B, USP13, CCT6B, PPP1CB, MRPS30, KCNG1, PAWR, PIK3C2A, FEM1C, PLEKHM2, AGO2, JAG1, MAGOH, TXN, WDR43, MAPK6, ETFB, TTBK2, MFN1, NXPE3, ZNF189,
GPKOW, PPP2R2A, SPINK5, TRIM45, SOX2, MRFAP1L1, NFYC, EIF3J, PRKAB2, KIF5B, FEZ1, RAB14, COQ2, SMCHD1, ZNF639, RNF7, SURF1, KLHL24, ABCC1, BMS1, AP3B2, NDC80, NRBP1, RBBP8, ALLC,
XCR1, SAR1B, GOT2, RANGRF, TDP2, CPEB1, RABGAP1, KLF11, FLG, TFB1M, CYP26A1, DIRAS2, PARP6, PSTPIP2, ABCG1, INVS, RNF20, MNAT1, ZMAT5, KRR1, SP2, TRIM44, CCNA1, FSCN1, COLEC11,
SLC2A1, GPC1, PTPRZ1, CSNK1A1, PSPN, USP47, METTL4, GADD45A, ABI1, RNF10, TRIB3, ZFTRAF1, ECI1, USP24, NRG1, DMRT1, KIAA0319, HCK, PAK2, RYK, UBAC1, IRAK1, SENP3, PIK3CA, FAM53C,
TEX261, ABHD4, NLRX1, SAV1, FAT2, CERS6, SOSTDC1, IFT74, REXO4, GSTM3, APTX, ADAP1, PPP2CB, ATXN10, EIF4G2, APOBEC3B, PEX10, BAMBI, ZNF148, GABRA2

Low expression (223):
ZYX, ZNF557, HSD17B6, SULT1C2, SP110, TCIRG1, SEC24D, VPS37A, NPL, H4C5, PRDM10, BCKDHB, BDH2, ZFHX3, USP19, KCNN2, PRP4K, LPAR4, B3GALNT1, HAPLN1, IER2, NME3, FRS2, DECR1, RSU1,
BRD9, GRAMD2B, KIR3DL1, BOLA1, LOX, GPR75, POM121, SGK2, ADAM12, ACTG1, RUFY2, HKDC1, MYCBP, GAS2, RS1, MYLIP, CBR1, CMAS, LRRK1, BCAT1, ETV7, NFATC4, TPCN1, KIAA0408, CA10,
HECW1, FMO3, CNKSR2, RAVER2, APEX1, GJA10, ZSCAN12, OBSL1, CDH6, MAPK13, MAPK3, HSPA8, GREM1, APOA4, PLAC1, PGPEP1, JAK1, VAT1, ZNF80, MBL1P, IFI6, CALM3, ZMYM2, PIGN, SP1,
MYD88, TRAF5, ZNF207, ADPRH, ZNF212, CFLAR, GDF3, ZNF432, TLX2, PLSCR1, NUBP1, NBN, METTL9, SLC14A1, FBXL8, WDR37, SYCP2, MDK, MYL6B, PCDHGB5, MAB21L2, ARL5A, NFYA, UBE2L6, NRP1,
ADGRE2, NUDT13, CCL11, PRLR, CD302, TBC1D22B, TTC31, CLMN, CYP27A1, ERGIC3, DUSP2, SERBP1, GGT5, BCAP29, GPD2, CALML5, AGFG2, TBX10, H2AJ, EPB41L3, ZNF93, SLC4A5, OTUB2, PLCL1, ALDH7A1,
NME4, APAF1, PML, GLRX, TSLIG3A, ZNF137P, RLN1, PDIA6, CGREF1, CETN1, CYSLTR1, MAST3, F2, PSTPIP1, PDIA4, CEACAM8, SRSF4, SLC6A2, SLC35G2, FGF16, ITPKB, STARD13, SLC16A2, ACP6, CARHSP1,
PDE1C, UPK3B, NAT1, KIF24, MSRB1, PI15, PTER, ARHGEF9, ABCC8, CCL13, USH1C, HCRTR1, RPL7, INPP1, HELZ, DCC, PIK3C3, KCNA5, STAC, ZNF248, AKAP6, GSPT2, GPR39, KIFAP3, HSP90AB1,
ATP10A, ADGRF1, AGBL2, PCDHB11, ZNF426, OGN, SNRPN, SLC7A7, BBS9, PDE4DIP, TLE1, STARD8, PGK2, SHOX, ZNF267, PCOLCE, WDR76, KLHL41, ECHDC1, RAB3A, PTH, TNFRSF14, CLCA3P, GEMIN6, TRPM8,
DALRD3, MYT1, SCN2B, BTN2A2, RPL38, SCN4A, PTPRB, SLCO1C1, CAPN5, GORASP2, CMA1, KIF5A, RUNX2, IGLJ3, GSC2, TGM3, EBI3, MGA, SIPA1, ST3GAL5, ZNF224, ZMYND8, HNF1A
